Organism: Xenopus laevis
Source: Gene Ontology annotations
Aspect: molecular function
Evidence codes: IEA electronic annotation; ISS sequence or structural similarity

Genes annotated directly (1):
- dgat2.L: enables, IEA; ISS

Genes annotated directly: enables, IEA (4):
dgat1.L, dgat2.S, mogat2.2.L, mogat2.L

GO term: diacylglycerol O-acyltransferase activity
Catalysis of the reaction: acyl-CoA + 1,2-diacylglycerol = CoA + triacylglycerol.
Identifier: GO:0004144
Parent terms: is a acylglycerol O-acyltransferase activity
